regulation of supramolecular fiber organization
Xenopus laevis, Gene Ontology annotations

Any process that modulates the frequency, rate or extent of supramolecular fiber organization.

Identifier: GO:1902903
Parent terms: is a regulation of cellular component organization
Regulates: regulates supramolecular fiber organization
Child terms with annotated genes: regulation of microtubule polymerization (12); regulation of microtubule depolymerization (7); regulation of actin filament organization (72); negative regulation of supramolecular fiber organization (49); positive regulation of supramolecular fiber organization (17)
Aspect: biological process
Evidence codes: IEA electronic annotation

Genes annotated directly (1):
- itgb1.S (integrin subunit beta 1 S homeolog): acts upstream of or within, IEA

Further genes annotated to more specific terms (91):
- abitram.S (actin binding transcription modulator S homeolog)
- ap1ar.L (adaptor related protein complex 1 associated regulatory protein L homeolog)
- ap1ar.S (adaptor related protein complex 1 associated regulatory protein S homeolog)
- apc.L (adenomatous polyposis coli L homeolog)
- arhgef10.L (Rho guanine nucleotide exchange factor 10 L homeolog)
- arhgef10.S (Rho guanine nucleotide exchange factor 10 S homeolog)
- arhgef10l.L (Rho guanine nucleotide exchange factor 10 like L homeolog)
- arpc5.L (actin related protein 2/3 complex subunit 5 L homeolog)
- arpc5l.L (actin related protein 2/3 complex subunit 5-like L homeolog)
- arpc5l.S (actin related protein 2/3 complex subunit 5-like S homeolog)
- arpin.L (actin related protein 2/3 complex inhibitor L homeolog)
- baiap2l1.L (BAI1 associated protein 2 like 1 L homeolog)
- baiap2l1.S (BAI1 associated protein 2 like 1 S homeolog)
- camsap1.S (calmodulin regulated spectrin associated protein 1 S homeolog)
- capza1.L (capping actin protein of muscle Z-line subunit alpha 1 L homeolog)
- capza2.L (capping actin protein of muscle Z-line subunit alpha 2 L homeolog)
- capza2.S (capping actin protein of muscle Z-line subunit alpha 2 S homeolog)
- capzb.L (capping actin protein of muscle Z-line subunit beta L homeolog)
- capzb.S (capping actin protein of muscle Z-line subunit beta S homeolog)
- clasp1.L (cytoplasmic linker associated protein 1 L homeolog)
- clasp1.S (cytoplasmic linker associated protein 1 S homeolog)
- cyfip1.L (cytoplasmic FMR1 interacting protein 1 L homeolog)
- cyfip2.S (cytoplasmic FMR1 interacting protein 2 S homeolog)
- cyria.L (CYFIP related Rac1 interactor A L homeolog)
- cyria.S (CYFIP related Rac1 interactor A S homeolog)
- cyrib.L (CYFIP related Rac1 interactor B L homeolog)
- drg1.L (developmentally regulated GTP binding protein 1 L homeolog)
- evl.L (Enah/Vasp-like L homeolog)
- evl.S (Enah/Vasp-like S homeolog)
- fchsd1.S (FCH and double SH3 domains 1 S homeolog)
- fchsd2.L (FCH and double SH3 domains 2 L homeolog)
- fgf13.L (fibroblast growth factor 13 L homeolog)
- gsn.L (gelsolin L homeolog)
- gsn.S (gelsolin S homeolog)
- haus2.L (HAUS augmin like complex subunit 2 L homeolog)
- haus3l.L (HAUS augmin like complex subunit 3 like L homeolog)
- haus4.L (HAUS augmin like complex subunit 4 L homeolog)
- haus5.L (HAUS augmin like complex subunit 5 L homeolog)
- haus6.L (HAUS augmin like complex subunit 6 L homeolog)
- haus7.S (HAUS augmin like complex subunit 7 S homeolog)
- haus8.L (HAUS augmin like complex subunit 8 L homeolog)
- hip1.S (huntingtin interacting protein 1 S homeolog)
- hip1r.L (huntingtin interacting protein 1 related L homeolog)
- hip1r.S (huntingtin interacting protein 1 related S homeolog)
- kank1.L (KN motif and ankyrin repeat domains 1 L homeolog)
- kank1.S (KN motif and ankyrin repeat domains 1 S homeolog)
- kank2.L (KN motif and ankyrin repeat domains 2 L homeolog)
- kank2.S (KN motif and ankyrin repeat domains 2 S homeolog)
- kank3.L (KN motif and ankyrin repeat domains 3 L homeolog)
- kank3.S (KN motif and ankyrin repeat domains 3 S homeolog)
- kank4.L (KN motif and ankyrin repeat domains 4 L homeolog)
- kank4.S (KN motif and ankyrin repeat domains 4 S homeolog)
- limch1.L (LIM and calponin homology domains 1 L homeolog)
- lmod1.S (leiomodin 1 S homeolog)
- lmod2.L (leiomodin 2 L homeolog)
- lmod2.S (leiomodin 2 S homeolog)
- lmod3.L (leiomodin 3 L homeolog)
- lmod3.S (leiomodin 3 S homeolog)
- lpar1.L (lysophosphatidic acid receptor 1 L homeolog)
- lpar1.S (lysophosphatidic acid receptor 1 S homeolog)
- nck1.L (NCK adaptor protein 1 L homeolog)
- nck1.S (NCK adaptor protein 1 S homeolog)
- nck2.L (NCK adaptor protein 2 L homeolog)
- nck2.S (NCK adaptor protein 2 S homeolog)
- pfn1.L (profilin 1 L homeolog)
- pfn1.S (profilin 1 S homeolog)
- pfn2.L (profilin 2 L homeolog)
- spast.L (spastin L homeolog)
- spast.S (spastin S homeolog)
- spef1.S (sperm flagellar 1 S homeolog)
- sptb.L (spectrin beta, erythrocytic L homeolog)
- sptbn1.L (spectrin, beta, non-erythrocytic 1 L homeolog)
- sptbn2.L (spectrin, beta, non-erythrocytic 2 L homeolog)
- sptbn4.L (spectrin, beta, non-erythrocytic 4 L homeolog)
- ssh1.L (slingshot protein phosphatase 1 L homeolog)
- ssh2.L (slingshot protein phosphatase 2 L homeolog)
- ssh3.L (slingshot protein phosphatase 3 L homeolog)
- stmn2.L (stathmin 2 L homeolog)
- stmn2.S (stathmin 2 S homeolog)
- tbcd.L (tubulin folding cofactor D L homeolog)
- tmod1.L (tropomodulin 1 L homeolog)
- tmod2.L (tropomodulin 2 L homeolog)
- tmod3.L (tropomodulin 3 L homeolog)
- tmod3.S (tropomodulin 3 S homeolog)
- tmod4.L (tropomodulin 4 L homeolog)
- tmod4.S (tropomodulin 4 S homeolog)
- twf1.L (twinfilin actin binding protein 1 L homeolog)
- twf1.S (twinfilin actin binding protein 1 S homeolog)
- twf2.L (twinfilin actin binding protein 2 L homeolog)
- twf2.S (twinfilin actin binding protein 2 S homeolog)
- XB5901009.L (uncharacterized XB5901009 L homeolog)
